Organism: Drosophila melanogaster
Source: Alliance of Genome Resources disease annotations
Evidence codes: IEA electronic annotation

Associated genes (1):
- Sas-4 (Spindle assembly abnormal 4): implicated, CEA (P{Sas-4.ΔTCP.GFP}unspecified) PMID:24385583; CEA (P{lacW}Sas-4<s2214>) PMID:24385583 | implicated via orthology, IEA based on CPAP (Hsa)

Disease: primary autosomal recessive microcephaly 6
A primary autosomal recessive microcephaly that has material basis in homozygous or compound heterozygous mutation in the CENPJ gene on chromosome 13q12.
Identifier: DOID:0070290
Synonyms: MCPH6
Parent terms: is a autosomal recessive primary microcephaly
